Organism: Homo sapiens
Source: Enrichr library Virus-Host PPI P-HIPSTer 2020
Set type: human proteins that interact, or are predicted to interact, with a virus or viral protein
Resource: http://phipster.org/

Genes (57):
AP2A1 APP ARHGEF4 ATM B2M BAG3 BRCA1 CD8A CDK2 CSNK2A1 CTNNB1 CUTA EGFR ENO1 EP300 ERBB2 ERBB3 EZR FN1 GRB2 GRK2 GSK3B HLA-A HSPA5 IGSF8
ITGA4 KIR3DS1 LGALS1 LILRB1 LILRB2 MSN NFKB1 NPM1 PFAS PIK3R1 PSMB6 PSMB9 RELA SFN SQSTM1 SRC STAT1 STAT3 SUMO1 SUMO2 THBS1 TRIB3 TRIM21 UBC UBD
VCAM1 YWHAB YWHAE YWHAG YWHAH YWHAQ YWHAZ

Set: Norovirus Hu/GII-4/CGMH15/2007/TW major viral capsid protein
